ARSENIC TRIOXIDE
Homo sapiens, Probes & Drugs

Targets (4):
- LMNA (lamin A/C): biochemical pActivity 5.15
- SSTR1 (somatostatin receptor 1): biochemical pActivity 7.28
- SSTR2 (somatostatin receptor 2): biochemical pActivity 4.6
- TXNRD1 (thioredoxin reductase 1): inhibitor; drug target
